positive regulation of dauer larval development (GO:0061066)
Caenorhabditis elegans, WormEnrichr library Coexpression Predicted GO Biological Process 2018

Set type: genes predicted for the term from their co-expression with genes already linked to it

Genes (200):
ist-1, lin-59, saeg-1, unc-82, tbc-16, unc-51, unc-13, unc-43, F43B10.1, rbc-1, sng-1, slo-2, unc-49, amt-3, gbb-2, tag-180, rrc-1, frm-1, aat-5, tax-6, unc-14, soc-2, dlk-1, mapk-15, unc-58,
slo-1, mgl-2, daf-19, kin-2, unc-83, unc-64, acy-2, feh-1, unc-36, unc-33, clip-1, che-11, unc-103, gcy-8, madd-4, zfp-1, egl-8, kin-1, tpa-1, pde-1, cdka-1, npr-3, kcc-2, glr-1, klu-1,
gar-2, cpna-5, M03C11.1, egl-2, gar-3, B0198.3, cmk-1, unc-77, rpm-1, ubc-17, sem-4, lin-14, unc-2, olrn-1, unc-18, tub-2, dyc-1, bug-1, egl-15, unc-16, egl-10, rbf-1, nca-2, exc-7, aex-3,
acy-3, pac-1, unc-26, zfh-2, cab-1, rab-3, hda-4, zag-1, che-12, plc-1, ldb-1, unc-79, unc-10, apl-1, eat-4, dop-5, glr-5, dyn-1, unc-7, sma-9, unc-41, lin-2, unc-73, gsa-1, dys-1,
cdk-14, ptp-3, F10E7.9, cha-1, gap-1, cfi-1, ptl-1, plx-2, zoo-1, ccb-1, qui-1, grk-2, camt-1, snf-11, kin-29, F21D12.3, ptb-1, ckr-2, glc-3, jac-1, cca-1, trp-2, frm-3, mlk-1, mec-1,
hif-1, mca-3, svh-5, unc-80, syg-1, snt-4, lgc-39, ceh-18, lgc-56, egl-30, pde-4, gar-1, trk-1, cccp-1, sol-1, tyra-3, madd-2, gpa-7, unc-44, atgp-1, unc-104, jnk-1, gid-2, apa-2, rga-6,
spc-1, sulp-1, nhr-3, ncx-4, rimb-1, ida-1, unc-53, unc-9, lad-2, tom-1, tmc-1, sad-1, hlh-30, dkf-2, pde-3, acy-1, trp-1, gpb-1, tbc-8, daf-4, pkc-1, mef-2, exc-5, par-1, dgk-1,
uig-1, gbb-1, syd-1, scd-2, unc-31, gnrr-4, gpcp-1, plx-1, che-3, jph-1, dop-2, marc-5, unc-68, ckk-1, egl-19, pdfr-1, dep-1, abts-3, nlg-1, mgl-3, nlp-14, unc-70, kin-36, avr-14, shn-1
